Organism: Caenorhabditis elegans
Source: Gene Ontology annotations
Aspect: molecular function
Evidence codes: IDA direct assay

Genes annotated directly (1):
- hum-7 (Unconventional myosin-IXa-like): enables, IDA PMID:20538589

GO term: plus-end directed microfilament motor activity
A motor activity that generates movement along a microfilament towards the plus end, driven by ATP hydrolysis. The minus end of an actin filament is the end that does not preferentially add actin monomers.
Identifier: GO:0060002
Synonyms: barbed-end directed actin-filament motor activity; plus-end directed actin-filament motor activity
Parent terms: is a microfilament motor activity
